Keratan sulfate biosynthesis
Homo sapiens, Harmonizome dataset Reactome Pathways 2024

Link: https://reactome.org/PathwayBrowser/#/R-HSA-2022854
Set type: pathway
Association: protein-pathway associations from curated pathways
Measurement: association by literature curation

Genes (28):
PRELP, B4GAT1, B4GALT3, KERA, ST3GAL2, ST3GAL4, LUM, B3GNT4, ST3GAL1, CHST1, FMOD, OGN, ST3GAL6, ST3GAL3, OMD, CHST2, ACAN, B3GNT3, B4GALT4, B4GALT6, B4GALT5, B4GALT1, B3GNT7, CHST5, CHST6,
B3GNT2, SLC35D2, B4GALT2
